Organism: Bos taurus
Source: Gene Ontology annotations
Aspect: molecular function
Evidence codes: IBA biological aspect of ancestor; IDA direct assay

Genes annotated directly (2):
- NDUFAB1 (NADH:ubiquinone oxidoreductase subunit AB1): enables, IBA
- GNAT1 (G protein subunit alpha transducin 1): enables, IDA PMID:9498812

GO term: acyl binding
Binding to an acyl group, any group formally derived by removal of the hydroxyl group from the acid function of a carboxylic acid.
Identifier: GO:0000035
Parent terms: is a small molecule binding
